GO0009190 cyclic nucleotide biosynthetic process
Mus musculus, miEAA, miRWalk GO mature

microRNAs (13):
- mmu-miR-19b-3p
- mmu-miR-34b-5p
- mmu-miR-24-3p
- mmu-miR-223-3p
- mmu-miR-181a-5p
- mmu-miR-425-5p
- mmu-miR-149-5p
- mmu-miR-7b-5p
- mmu-miR-324-3p
- mmu-miR-26a-5p
- mmu-miR-142a-3p
- mmu-miR-136-5p
- mmu-miR-9-5p
